microRNA set: SNX19
Species: Homo sapiens
Database: miEAA, miRTarBase mature

microRNAs (34):
- hsa-miR-1294
- hsa-miR-1468-3p
- hsa-miR-149-3p
- hsa-miR-27b-3p
- hsa-miR-3202
- hsa-miR-3662
- hsa-miR-376a-5p
- hsa-miR-4271
- hsa-miR-4316
- hsa-miR-4501
- hsa-miR-4677-3p
- hsa-miR-4716-3p
- hsa-miR-4723-5p
- hsa-miR-4725-3p
- hsa-miR-4728-5p
- hsa-miR-4747-5p
- hsa-miR-4787-5p
- hsa-miR-5196-5p
- hsa-miR-548aj-5p
- hsa-miR-548aw
- hsa-miR-548f-5p
- hsa-miR-548g-3p
- hsa-miR-548g-5p
- hsa-miR-548x-5p
- hsa-miR-5698
- hsa-miR-625-5p
- hsa-miR-6780b-5p
- hsa-miR-6785-5p
- hsa-miR-6794-5p
- hsa-miR-6825-5p
- hsa-miR-6870-5p
- hsa-miR-6883-5p
- hsa-miR-7111-5p
- hsa-miR-7515
